# vesicle cytoskeletal trafficking

Organism: Homo sapiens
Source: Harmonizome dataset GO Biological Process Annotations 2023
Set type: biological process
Association: gene-biological process associations from curated gene annotations
Measurement: association by literature curation

Genes (40):
ACTN4 APEX1 BICDL1 BICDL2 CCDC186 CDR2L CLN3 DYNC1I1 F8A1 FBXW11 FNBP1L HTT KIF1A KIF5B MYO15A MYO19 MYO1A MYO1B MYO1C MYO1D MYO1E MYO1F MYO1G MYO1H MYO5A
MYO5B MYO5C MYO6 MYO7A MYO7B NDE1 NDEL1 PAFAH1B1 PPFIA2 RAB1A SYT4 TANC2 TRAK1 TRAK2 WASL

Link: http://amigo.geneontology.org/amigo/term/GO_0099518
